Negative Regulation of Cell Cycle Phase Transition (GO:1901988)
Homo sapiens, Enrichr library GO Biological Process 2026

Set type: genes annotated to a Gene Ontology biological process
Resource: http://www.geneontology.org/

Genes (13):
- ATF5 (activating transcription factor 5)
- SOX2 (SRY-box transcription factor 2)
- APBB2 (amyloid beta precursor protein binding family B member 2)
- TMSB4X (thymosin beta 4 X-linked)
- ZFP36L2 (ZFP36 like 2 zinc finger CCCH-type)
- APC (APC regulator of Wnt signaling pathway)
- RGCC (regulator of cell cycle)
- ZFP36L1 (ZFP36 like 1 zinc finger CCCH-type)
- GPR15LG (G protein-coupled receptor 15 ligand)
- MACROH2A1 (macroH2A.1 histone)
- PTEN (phosphatase and tensin homolog)
- SUSD2 (sushi domain containing 2)
- APBB1 (amyloid beta precursor protein binding family B member 1)
